Organism: Xenopus laevis
Source: Alliance of Genome Resources disease annotations
Evidence codes: IEA electronic annotation

Associated genes (1):
- dcaf8.S (DDB1 and CUL4 associated factor 8 S homeolog): implicated via orthology, IEA based on DCAF8 (Hsa)

Disease: giant axonal neuropathy 2
An axonal neuopathy that is characterized by distal sensory impairment, lower extremity muscle weakness and atrophy, and giant axonal swelling with neurofilament accumulation, and has material basis in autosomal dominant inheritance of heterozygous mutation in the DDB1- and CUL4-associated factor 8 (DCAF8) gene on chromosome 1q23.
Identifier: DOID:0090069
Synonyms: DCAF8-related condition; GAN2; giant axonal neuropathy 2, autosomal dominant; giant axonal neuropathy, autosomal dominant
Parent terms: is a autosomal dominant disease; is a Giant Axonal Neuropathy
